Organism: Homo sapiens
Source: CellMarker 2.0
Tissue: Malignant pleural effusion
Condition: normal

Marker genes (5):
- CD3D (CD3 delta subunit of T-cell receptor complex): experiment (PMID 34795282)
- CD3E (CD3 epsilon subunit of T-cell receptor complex): experiment (PMID 34795282)
- CD3G (CD3 gamma subunit of T-cell receptor complex): experiment (PMID 34795282)
- CD2 (CD2 molecule): experiment (PMID 34795282)
- TRAC (T cell receptor alpha constant): experiment (PMID 34795282)

Cell type: T cell, Malignant pleural effusion
Cell Ontology: CL:0000084
Papers: Single-cell analysis of diverse immune phenotypes in malignant pleural effusion. Nature communications 2021 (PMID 34795282)
